# positive regulation of chaperone-mediated autophagy (GO:1904716)

Organism: Homo sapiens
Source: miEAA, GO Annotations indirect mature

microRNAs (1):
- hsa-miR-335-5p
